Organism: Homo sapiens
Source: Harmonizome dataset GO Biological Process Annotations
Set type: biological process
Association: gene-biological process associations from curated gene annotations
Measurement: association by literature curation

Genes (25):
IFNG, TNF, CD226, TNFSF13, TNFSF4, XCL1, PAXIP1, IL2, EXOSC3, NSD2, STAT6, HPX, IL4, CD28, CD40, TBX21, TGFB1, FCER2, FCER1A, FCER1G, NECTIN2, LTA, CLCF1, C3, NOD2

Gene list: positive regulation of b cell mediated immunity
Any process that activates or increases the frequency, rate, or extent of B cell mediated immunity. (Gene Ontology, GO_0002714)
Link: http://amigo.geneontology.org/amigo/term/GO:0002714
